Compounds and their targets, DGIdb
Organism: Homo sapiens

ZOTIZALKIB: ALK (inhibitor; GuideToPharmacology)
COMPOUND 17 [PMID: 34176264]: ALK (inhibitor; GuideToPharmacology)
ENVONALKIB: ALK (inhibitor; GuideToPharmacology)
COMPOUND 5M [PMID: 20483621]: ALK (inhibitor; GuideToPharmacology); BMP2K (inhibitor; GuideToPharmacology)
COMPOUND 5G [PMID: 20483621]: ALK (inhibitor; GuideToPharmacology); DCLK1 (inhibitor; GuideToPharmacology)
COMPOUND 5N [PMID: 20483621]: ALK (inhibitor; GuideToPharmacology); DCLK3 (inhibitor; GuideToPharmacology); MAP3K3 (inhibitor; GuideToPharmacology)
FICONALKIB: ALK (inhibitor; GuideToPharmacology, JAX-CKB)
IRUPLINALKIB: ALK (inhibitor; GuideToPharmacology, JAX-CKB); ROS1 (JAX-CKB); EML4 (JAX-CKB)
(-)-ZILEUTON: ALOX12 (DTC)
TCMDC-125548: ALOX12 (DTC); KDM4E (DTC)
BENOXAPROFEN: ALOX12 (inhibitor; ChEMBL)
ML355: ALOX12 (inhibitor; GuideToPharmacology)
4',6,7-TRIHYDROXYISOFLAVAN: ALOX15 (DTC)
CITRONELLYL ACETATE: ALOX15 (DTC)
DL-TRYPTOPHAN: ALOX15 (DTC)
GERANIOL: ALOX15 (DTC)
GAVESTINEL SODIUM: ALOX15 (DTC)
NEROLIDOL: ALOX15 (DTC)
BISABOLOL: ALOX15 (DTC)
CITRONELLOL: ALOX15 (DTC)
7,8-DIHYDROXYISOFLAVONE: ALOX15 (DTC)
CHAULMOOGRIC ACID, ETHYL ESTER: ALOX15 (DTC)
(S)-PROMETHAZINE: ALOX15 (DTC); CYP1A2 (DTC); CYP2D6 (DTC)
APIOL: ALOX15 (DTC); CYP3A4 (DTC)
GERALDOL: ALOX15 (DTC); HSD17B10 (DTC)
LUFENURON: ALOX15 (DTC); NFE2L2 (DTC)
1-PHYTEN-3-OL: ALOX15 (DTC); RORC (DTC)
Imidazole derivative 10: ALOX15 (TTD)
Isothiazolone derivative 1: ALOX15 (TTD)
Imidazole derivative 11: ALOX15 (TTD)
Indole and benzimidazole derivative 1: ALOX15 (TTD)
PMID26560362-Compound-90: ALOX15 (TTD)
Triazole derivative 3: ALOX15 (TTD)
Tri-substituted benzene derivative 1: ALOX15 (TTD)
Indolizine derivative 1: ALOX15 (TTD); PLA2G7 (TTD)
ML351: ALOX15 (inhibitor; GuideToPharmacology)
COMPOUND 34 [PMID: 20866075]: ALOX15 (inhibitor; GuideToPharmacology)
PD-146176: ALOX15 (inhibitor; GuideToPharmacology); KAT2A (DTC); VDR (DTC)
PKUMDL_MH_1001: ALOX15 (modulator; GuideToPharmacology)
SJ000191886: ALOX15B (DTC); CYP1A2 (DTC); CYP2C19 (DTC)
